GO term: spliceosomal snRNP assembly
Species: Homo sapiens
Database: Gene Ontology annotations
Description: The aggregation, arrangement and bonding together of one or more snRNA and multiple protein components to form a ribonucleoprotein complex that is involved in formation of the spliceosome.
Identifier: GO:0000387
Parent terms: is a protein-RNA complex assembly; part of mRNA splicing, via spliceosome
Child terms with annotated genes: spliceosomal tri-snRNP complex assembly (71)
Aspect: biological process
Evidence codes: EXP inferred from experiment; IBA biological aspect of ancestor; IDA direct assay; IEA electronic annotation; IMP mutant phenotype; NAS non-traceable author statement; TAS traceable author statement

Genes annotated directly (63):
- AAR2 (AAR2 splicing factor): involved in, NAS PMID:36322420
- CLNS1A (chloride nucleotide-sensitive channel 1A): involved in, NAS PMID:11756452; IDA PMID:18984161; IEA; IBA
- COIL (coilin): involved in, IBA
- DDX20 (DEAD-box helicase 20): involved in, EXP PMID:12067652; IDA PMID:18984161; IBA
- DDX23 (DEAD-box helicase 23): involved in, NAS PMID:30975767
- EFTUD2 (elongation factor Tu GTP binding domain containing 2): involved in, NAS PMID:30975767; NAS PMID:36322420
- GEMIN2 (gem nuclear organelle associated protein 2): involved in, EXP PMID:12067652; IDA PMID:18984161; IDA PMID:31799625; IEA; 1 more
- GEMIN4 (gem nuclear organelle associated protein 4): involved in, EXP PMID:12067652; IDA PMID:18984161; IEA; IBA
- GEMIN5 (gem nuclear organelle associated protein 5): involved in, TAS PMID:11714716; EXP PMID:12067652; IDA PMID:18984161; IBA
- GEMIN6 (gem nuclear organelle associated protein 6): involved in, TAS PMID:11748230; EXP PMID:12067652; IDA PMID:18984161; IBA
- GEMIN7 (gem nuclear organelle associated protein 7): involved in, TAS PMID:12065586; EXP PMID:12067652; IDA PMID:18984161; IBA
- GEMIN8 (gem nuclear organelle associated protein 8): involved in, EXP PMID:12067652; IDA PMID:16434402; IDA PMID:18984161; IEA; 1 more
- LSM2 (LSM2 homolog, U6 small nuclear RNA and mRNA degradation associated): involved in, NAS PMID:30975767
- LSM3 (LSM3 homolog, U6 small nuclear RNA and mRNA degradation associated): involved in, NAS PMID:30975767
- LSM4 (LSM4 homolog, U6 small nuclear RNA and mRNA degradation associated): involved in, NAS PMID:30975767; IBA
- LSM5 (LSM5 homolog, U6 small nuclear RNA and mRNA degradation associated): involved in, NAS PMID:30975767
- LSM6 (LSM6 homolog, U6 small nuclear RNA and mRNA degradation associated): involved in, NAS PMID:30975767
- LSM7 (LSM7 homolog, U6 small nuclear RNA and mRNA degradation associated): involved in, NAS PMID:30975767
- LSM8 (LSM8 homolog, U6 small nuclear RNA associated): involved in, NAS PMID:30975767
- PHF5A (PHD finger protein 5A): involved in, NAS PMID:30975767
- PRMT5 (protein arginine methyltransferase 5): involved in, NAS PMID:11756452; IMP PMID:17709427
- PRMT7 (protein arginine methyltransferase 7): involved in, IMP PMID:17709427
- PRP4K (pre-mRNA processing factor kinase PRP4K): involved in, IDA PMID:12077342
- PRPF3 (pre-mRNA processing factor 3): involved in, NAS PMID:30975767
- PRPF31 (pre-mRNA processing factor 31): involved in, NAS PMID:30975767
- PRPF4 (pre-mRNA splicing tri-snRNP complex factor PRPF4): involved in, NAS PMID:30975767
- PRPF6 (pre-mRNA processing factor 6): involved in, NAS PMID:30975767
- PRPF8 (pre-mRNA processing factor 8): involved in, NAS PMID:30975767; NAS PMID:36322420
- RBM42 (RNA binding motif protein 42): involved in, NAS PMID:30975767
- SART1 (spliceosome associated factor 1, recruiter of U4/U6.U5 tri-snRNP): involved in, TAS PMID:16687569; NAS PMID:30975767
- SART3 (spliceosome associated factor 3, U4/U6 recycling protein): involved in, IDA PMID:14749385; IDA PMID:15314151
- SF3A1 (splicing factor 3a subunit 1): involved in, NAS PMID:30975767
- SF3A2 (splicing factor 3a subunit 2): involved in, NAS PMID:30975767
- SF3A3 (splicing factor 3a subunit 3): involved in, NAS PMID:30975767
- SF3B1 (splicing factor 3b subunit 1): involved in, NAS PMID:30975767
- SF3B2 (splicing factor 3b subunit 2): involved in, NAS PMID:30975767
- SF3B3 (splicing factor 3b subunit 3): involved in, NAS PMID:30975767
- SF3B4 (splicing factor 3b subunit 4): involved in, NAS PMID:30975767
- SF3B5 (splicing factor 3b subunit 5): involved in, NAS PMID:30975767
- SF3B6 (splicing factor 3b subunit 6): involved in, NAS PMID:30975767
- SMN1 (survival of motor neuron 1, telomeric): involved in, EXP PMID:12067652; IDA PMID:18984161; IBA
- SNRNP200 (small nuclear ribonucleoprotein U5 subunit 200): involved in, NAS PMID:30975767; NAS PMID:36322420
- SNRNP27 (small nuclear ribonucleoprotein U4/U6.U5 subunit 27): involved in, NAS PMID:30975767
- SNRNP40 (small nuclear ribonucleoprotein U5 subunit 40): involved in, NAS PMID:30975767
- SNRNP70 (small nuclear ribonucleoprotein U1 subunit 70): involved in, NAS PMID:30975767
- SNRPA (small nuclear ribonucleoprotein polypeptide A): involved in, NAS PMID:30975767
- SNRPA1 (small nuclear ribonucleoprotein polypeptide A'): involved in, NAS PMID:30975767
- SNRPB (small nuclear ribonucleoprotein polypeptides B and B1): involved in, IDA PMID:18984161; NAS PMID:30975767; NAS PMID:36322420
- SNRPB2 (small nuclear ribonucleoprotein polypeptide B2): involved in, NAS PMID:30975767
- SNRPC (small nuclear ribonucleoprotein polypeptide C): involved in, NAS PMID:30975767; IDA PMID:8972845; IEA
- SNRPD1 (small nuclear ribonucleoprotein D1 polypeptide): involved in, IDA PMID:18984161; NAS PMID:30975767; NAS PMID:36322420; IEA; 1 more
- SNRPD2 (small nuclear ribonucleoprotein D2 polypeptide): involved in, IDA PMID:18984161; NAS PMID:30975767; NAS PMID:36322420; IBA
- SNRPD3 (small nuclear ribonucleoprotein D3 polypeptide): involved in, IDA PMID:18984161; NAS PMID:30975767; NAS PMID:36322420; IEA; 1 more
- SNRPE (small nuclear ribonucleoprotein polypeptide E): involved in, IDA PMID:18984161; NAS PMID:30975767; NAS PMID:36322420; IBA
- SNRPF (small nuclear ribonucleoprotein polypeptide F): involved in, IDA PMID:18984161; NAS PMID:30975767; NAS PMID:36322420
- SNRPG (small nuclear ribonucleoprotein polypeptide G): involved in, IDA PMID:18984161; NAS PMID:30975767; NAS PMID:36322420
- SNU13 (small nuclear ribonucleoprotein 13): involved in, NAS PMID:30975767
- STRAP (serine/threonine kinase receptor associated protein): involved in, EXP PMID:12067652; IDA PMID:18984161; IBA
- TGS1 (trimethylguanosine synthase 1): involved in, TAS
- TSSC4 (tumor suppressing subtransferable candidate 4): involved in, IDA PMID:35188580
- TXNL4A (thioredoxin like 4A): involved in, NAS PMID:30975767
- USP39 (ubiquitin specific peptidase 39): involved in, NAS PMID:30975767
- WDR77 (WD repeat domain 77): involved in, NAS PMID:11756452

Shown not to apply (1):
- SART3 : involved in, IDA PMID:15314151

Complexes and other annotated entities (4):
- Major Spliceosomal Pre-B complex: involved in, NAS PMID:30975767
- PRMT5 methylosome complex, CLNS1A variant: involved in, NAS PMID:11756452
- Survival motor neuron complex: involved in, EXP PMID:12067652
- U5 small nuclear ribonucleoprotein complex, AAR2 variant: involved in, NAS PMID:36322420

Further genes annotated to more specific terms (40):
ATP1A1-AS1, C1RL-AS1, CD2BP2, CENATAC, CYP1B1-AS1, ENO1-AS1, Homo sapiens (human) HSALNT0001802, Homo sapiens (human) HSALNT0001803, Homo sapiens (human) HSALNT0098818, Homo sapiens (human) HSALNT0143440, Homo sapiens (human) HSALNT0290304, Homo sapiens (human) HSALNT0290307, Homo sapiens (human) HSALNT0290308, Homo sapiens (human) HSALNT0290309, Homo sapiens (human) HSALNT0290310, Homo sapiens (human) ncRNA, Homo sapiens (human) non-coding RNA, Homo sapiens (human) non-protein coding lnc-HM13-3:1, Homo sapiens (human) novel transcript, LINC00265, LINC02580, LOC100132062, LOC105370088, LOC105370614, LOC105375683,
LOC105377596, LOC105378690, LOC107986337, LOC107986528, LOC124902190, LOC124903091, LOC124903931, LOC124904972, LOC124906134, PRPF19, SRSF10, SRSF12, TXNL4B, USP2-AS1, USP4
